Disease: craniosynostosis 7
Species: Caenorhabditis elegans
Database: Alliance of Genome Resources disease annotations
Description: A craniosynostosis characterized by skull deformity and the inability of the skull's growth to keep up with the developing brain that has material basis in a weakly penetrant heterozygous mutation in the SMAD6 gene on chromosome 15q22, typically with the risk allele of a common variant near the BMP2 gene on chromosome 20p12, resulting in potential intracranial pressure elevation.
Identifier: DOID:0060912
Synonyms: craniosynostosis 7, digenic; CRS7; CRS7, DIGENIC
Parent terms: is a digenic disease; is a craniosynostosis
Evidence codes: IEA electronic annotation

Associated genes (1):
- tag-68 (Mothers against decapentaplegic homolog): implicated via orthology, IEA based on SMAD6 (Hsa)
